# ZNF391 (zinc finger protein 391)

Organism: Homo sapiens
Source: ChEA3 tissue library, prostate
Content: genes co-expressed with the factor in samples of this tissue

Co-expressed genes (300):
WDR53, FBXO45, FAM86JP, NLN, CPSF3, DBR1, CPSF2, LHX2, DDX1, GFM2, TSLIG3A, E2F3, LRPPRC, TUBB8B, GRSF1, ILF2, GPAM, TRMT1L, CDC123, CARNMT1, INTS7, IARS2, TRUB1, FBXO28, ME1,
RHOQP1, SPRTN, SMG8, SRP54, MBLAC2, ZNF883, ATIC, MRPL44, C5orf22, SEPHS1, FAF2, PAICS, OOEP, MRPL19, TARS1, GTF2E1, NUDT16L2P, NETO2, OPA1, CCT3, ARHGAP19, ZBTB6, CCDC51, LTAP1, EPRS1,
MRPL45, KRT8P12, RMI1, SMIM13, TDP1, TUBB, PTER, RAB10, TFB2M, TIPIN, CENPA, ZNF879, MRPS30, STYX, SFXN1, ZKSCAN4, PPAT, COPG2, DCLRE1A, PARL, MRPL9, CCT6A, MRPS27, ZNF770, MAGEF1,
CCT8, KDM1B, RFK, YWHAE, NOL11, TSR1, EXOC5, C1QBP, PDIA6, EIF2A, MRPL3, ZFP1, TRMT10C, TOMM40L, EID1, CMBL, MRPS18B, DUS4L, RAD23B, AC083899.3, NCBP2AS2, SGPP1, OXSM, SNAP29, TIMMDC1,
COA6, VDAC1, POT1, CACYBP, NSL1, PCCB, KPNA2, ENOPH1, TMEM177, TIMM17A, TRMT10A, COPS2, MTFR2, GRPEL2, CDC23, KARS1, PDCD2L, LDAH, RABL3, XRCC5, NDUFS2, ZNF354A, DLAT, DARS2, JPT1,
TMX2, GTF2A1, CENPO, WDHD1, GSR, SLC50A1, MCU, RIMOC1, PAIP1, YWHAG, PPIA, ZP3, FDXACB1, FXN, ERI1, ZW10, CNOT7, DLD, G2E3, PANK1, ALDH1B1, TOB2P1, CCT5, SLC39A9, NSUN2,
TIPRL, XPOT, DHX40, PTCD2, TACO1, PIGW, BRIX1, MRPS9, KPNB1, ASNSP1, MAIP1, NEIL2, EIF2S1, TAF5, ATP5F1B, NFS1, PTGES3, DNAAF2, HNRNPF, MTPN, HSP90AB1, RTN4RL2, AP1S1, GHITM, NCBP2,
DAP3, RAD17, HASPIN, ULBP1, LARS1, LRR1, PDX1, TSLIG3B, ABCE1, CUZD1, DDIAS, RP11-73M18.2, PSMD12, OTUB2, PRDM12, MRPL58, ERH, CSPG5, PSME3, DROSHA, ARPP19, RNF26, USP2, PIK3R4, APEX1,
OLA1, BTF3, MIEF1, COMMD2, CS, ALOX15, ARHGAP11A, ABHD6, RACGAP1, MDH2, MARS2, MRS2, DCUN1D5, SIGMAR1, TDRKH, ASB13, COX10, RUVBL1, ABCC6P2, RBBP9, ANP32A, IPO11, PIK3CB, RP11-174O3.1, LNP1,
ZSCAN16, HNRNPK, PNPO, SSBP1, RPL22L1, RTN4IP1, PMPCB, TLE6, RPL26L1, ODAD3, BCL2L13, PRKACB, DHX9, MTFR1, EMC6, DCAF12, THNSL1, PPP2R5E, MPZL1, TFRC, PMS2, MAGEA6, RFX5, PPIL1, EN2,
PSMC2, HAX1, GTPBP4, HYAL3, XTBD1, KIFBP, WNT10B, C6orf120, MRPS16, GRPEL1, COQ2, MAGEA2, NSMCE3, RIOK2, SDE2, UBQLN4, RPL4, MAPKAP1, CHCHD4, ZC3HC1, C2orf69, F12, MTNAP1, TRMT61B, NOLC1,
MIS12, TAF5L, MTMR12, PMS2P1, ABCB6, DDX28, CAAP1, ZNF280B, DCK, CENPQ, STK32C, PRPS1, MAGEA3, EIF4H, NUDT5, ACOT2, XPO7, PEX12, POLE3, NOA1, LRRC8D, NIPSNAP1, SMKR1, PGAM1, SHMT2
